Gene set: 15972852-Table1
Species: Homo sapiens
Database: Harmonizome dataset GeneSigDB Published Gene Signatures
Study: PMID:15972852
Link: http://genesigdb.org/genesigdb/signaturedetail.jsp?signatureId=15972852-Table1
Set type: PubMedID
Association: gene-PubMedID associations by PubMedID of publication reporting gene signature
Measurement: association by data aggregation

Genes (16):
BCL2, BID, CASP3, CASP6, CASP7, CASP8, CFLAR, FADD, TNFRSF10A, TNFRSF10B, TNFRSF10C, TNFRSF10D, TNFRSF11B, TNFSF10, TRADD, TRAF2
